Transcription factor: OTX2 (orthodenticle homeobox 2)
Species: Homo sapiens
Database: ChEA3 tissue library, innate immunity
Content: genes co-expressed with the factor in samples of this tissue

Co-expressed genes (300):
NPM1P43, AC006445.6, TUBB4BP7, ATP5F1BP1, ATP5MC2P1, KRT8P10, RP11-430C1.2, CTD-2538A21.1, HSPD1P8, EIF4A1P6, TUBB8P6, VDAC1P10, ANP32BP1, POTEKP, KRT8P51, SALL4P7, RPL29P24, AP000619.6, NPM1P8, POLD2P1, ACTR3P3, SETP1, RP11-129H15.4, CTB-85P21.1, RP11-471G13.2,
AC099535.4, EIF5P1, RPSAP28, AC000077.2, RPL7P5, AF131215.1, RP11-147K6.2, GAPDHP37, RP6-29D12.3, RPS15AP9, VTI1BP3, AC009502.1, HSP90AB6P, RP11-329A14.2, LA16C-3G11.7, PRPF38AP1, RP11-759L5.2, RP5-1158E12.2, KRT8P18, EIF3LP3, RP11-352B15.5, RPL4P3, SLC25A5P5, RPL12P21, RP3-406A7.1,
POU5F1P5, RP11-615I2.3, SERBP1P6, RP11-214N15.5, ACTBL2, RP11-697N18.1, CTD-2122P11.1, RP11-958J22.2, CHCHD3P1, RP11-51C14.1, RP11-204K16.1, RBMXP1, PKLR, CCT4P1, RP11-538P18.1, RPL17P51, RP11-384B12.2, RP11-344H11.5, RP11-574M7.2, CDV3P1, AC011242.5, UBE2L4, RP4-803A2.1, PRR13P4, RP11-438O11.1,
CSNK2A3, HNRNPH1P3, EEF1A1P16, BMI1P1, RPS23P7, RPSAP31, COX5BP1, RP11-560G2.2, RP5-836E8.1, RP11-543E8.2, RP11-343B5.1, ARL2BPP2, NAP1L1P2, VDAC1P11, NPM1P52, MTHFD1P1, GAPDHP46, RP4-785G19.2, ARL6IP1P1, TGIF1P1, HNRNPA1P18, AC108039.1, RP13-75G22.1, EEF1A1P7, RP11-388B24.4,
AHCYP8, RP11-417L14.1, RP11-92C4.4, RPL7AP38, RP11-307I14.2, UBBP4, VDAC2P2, RPL24P4, CCT5P1, CTC-260E6.2, RP11-672L10.5, RP11-447H19.1, EEF1B2P2, RPL21P6, EEF1A1P17, UBBP1, ANP32BP3, SOX14, RPL18P13, RPSAP25, RPL36AP6, RP11-730G20.2, KRT14, SNRPGP8, BTF3L4P3,
RP5-837J1.1, RP11-313E4.1, ZFYVE9P1, SDC4P, NUTF2P6, RP1-136J15.5, RPSAP11, AC136616.1, RP11-367O10.1, AC068137.13, RANP6, RNF19BPY, RP11-864N7.2, CLUHP6, KIF4B, EIF4BP6, RIOK3P1, KRT16P6, COP1P1, RP11-482L11.1, ACTN4P1, NUCLEOLINP2, RP6-204F4.2, RP1-192P9.1, RP11-37J13.1,
RPL4P4, RP11-558O12.1, RHBDF1P1, CH17-53B9.2, EEF1A1P27, RPS4XP6, GAPDHP63, NPM1P49, HSP90AA5P, EIF1P4, RP11-18B16.1, RP4-800M22.1, SDAD1P2, VTI1BP1, MYL6P2, AC125238.2, RP11-795H16.2, RP1-101G11.2, DPP3P1, BTF3P7, RP11-829H16.2, PFN1P11, RP11-400K9.2, RP11-567G24.1, RP11-44N17.1,
NCOR1P1, RP3-486I3.4, SHC1P1, HSPD1P2, NUTF2P7, ARHGAP42P2, RP11-241J12.3, RAD23BP2, PA2G4P1, RP11-42O15.2, RP11-272G22.2, OR8G2P, GAPDHP44, AC005795.1, SUCLA2P3, DNAJA1P3, RPS3AP22, TUBB2BP1, CSNK1A1L, CTC-512J14.7, RP11-344L21.1, UBE2NL, BZW1P1, HNRNPA3P16, PTP4A1P2,
PFN1P1, HSP90AA6P, GAPDHP29, PCBP2P1, FOXN3P1, CCNQP3, FEN1P1, VDAC1P3, FXYD6P1, AC004899.3, RPL34P33, RP3-514P16.1, RPL17P20, RP11-313I2.6, EIF4A1P10, CTC-398G3.2, RPS23P4, NF1P12, RP11-215P8.1, RPS15AP25, PTPN2P2, RP11-416L21.2, RP11-28P17.3, RP3-510O8.3, CTD-2061E19.1,
PABPC3, RPS4XP17, SUPT20HL2, RP11-88E18.1, RFC3P1, ATP5PBP7, RP11-512F24.1, RP11-138H8.4, RP11-157J24.1, HNRNPA3P2, RP11-543B16.2, RP11-126D17.1, ACTBP11, FGF4, RP11-142L4.3, RPS8P3, HNRNPA1L3, VDAC1P2, RP11-265G8.3, RP11-72K17.1, ANP32AP1, RP4-791C19.1, C1QBPP2, AHCYP5, LEFTY1,
ELL2P1, RP1-319M7.2, RP11-163G10.2, PKMP2, RP11-229A12.2, NECAP1P1, PTBP1P, ZNF625-ZNF20, TMCO5B, KCNA4, RP1-91J24.1, EIF2S2P3, SETP2, RPL12P4, DHX9P1, RPS4XP21, TCP1P1, RP11-561N12.1, GAPDHP65, EEF1A1P15, AC009263.2, GLDCP1, RPL7L1P12, ALDH7A1P3, RP11-460I13.6,
EEF1A1P38, CARD10, RP11-380G5.3, ACTG1P21, RP11-305L7.5, RP11-328C8.2, SALL1, SALL4P1, RP11-296A18.5, EEF1A1P12, PGAM1P2, HNRNPA1P46, RPL5P29, TUBBP8, RP11-692E14.1, OR7E162P, AC079753.5, PTMAP2, HMGB1P12, CTB-1I21.2, HNRNPUP1, RP11-572M11.2, RP11-551G24.2, HNRNPA1P43, EIF3EP1
